mitotic spindle pole
Gallus gallus, Gene Ontology annotations

Either of the ends of a mitotic spindle, a spindle that forms as part of mitosis, where spindle microtubules are organized; usually contains a microtubule organizing center and accessory molecules, spindle microtubules and astral microtubules.

Identifier: GO:0097431
Parent terms: is a spindle pole; part of mitotic spindle
Aspect: cellular component
Evidence codes: IBA biological aspect of ancestor; IEA electronic annotation; ISS sequence or structural similarity

Genes annotated directly (5):
- MAPRE1 (microtubule associated protein RP/EB family member 1): is active in, ISS; IEA
- NIN (ninein): is active in, IBA
- KATNA1 (katanin catalytic subunit A1): located in, ISS
- HSF1 (heat shock transcription factor 1): located in, IEA; ISS
- FAM83D (family with sequence similarity 83, member D): is active in, IBA

Genes annotated directly: located in, IEA (15):
BCCIP, STAG2, NSMCE1, SMC6, RAE1, FAM161A, SMC3, GIT1, TNKS, WDR62, PLK1, KIF20B, CNTRL, AURKB, ASPM

Genes annotated directly: is active in, IBA | located in, IEA (5):
RMDN1 CDK5RAP2 MAP10 NUMA1 RMDN3
